Organism: Gallus gallus
Source: Gene Ontology annotations
Aspect: biological process
Evidence codes: IEA electronic annotation

Genes annotated directly (2):
- CBFA2T2 (CBFA2/RUNX1 partner transcriptional co-repressor 2): involved in, IEA
- CDX2 (caudal type homeobox 2): involved in, IEA

Further genes annotated to more specific terms (4):
- ARX (aristaless related homeobox)
- SRC (SRC proto-oncogene, non-receptor tyrosine kinase)
- IL6ST (interleukin 6 signal transducer)
- YAP1 (Yes associated protein 1)

GO term: intestinal epithelial cell differentiation
The process in which a relatively unspecialized cell acquires specialized features of a columnar/cuboidal epithelial cell of the intestine.
Identifier: GO:0060575
Parent terms: is a columnar/cuboidal epithelial cell differentiation; part of digestive tract development
Child terms with annotated genes: intestinal epithelial cell development (3); intestinal type I enteroendocrine cell differentiation (1); intestinal type L enteroendocrine cell differentiation (1); intestinal type N enteroendocrine cell differentiation (1)
